# RPS2

Organism: Homo sapiens
Source: miEAA, NPInter mature

microRNAs (18):
hsa-miR-1250-5p, hsa-miR-125a-3p, hsa-miR-185-3p, hsa-miR-186-3p, hsa-miR-223-3p, hsa-miR-25-3p, hsa-miR-28-3p, hsa-miR-3139, hsa-miR-324-3p, hsa-miR-328-3p, hsa-miR-331-3p, hsa-miR-361-3p, hsa-miR-3943, hsa-miR-455-3p, hsa-miR-615-3p, hsa-miR-665, hsa-miR-708-3p, hsa-miR-760
